# RUNX1 (RUNX family transcription factor 1)

Organism: Homo sapiens
Source: ChEA3 tissue library, endocrine glands
Content: genes co-expressed with the factor in samples of this tissue

Co-expressed genes (300):
DUSP4, PELI1, FN1, KLF7, AC093616.4, PLAUR, SDC4, MRC2, QSOX1, HAPLN3, LITAF, TNRC18P1, ADORA2B, BACH1, MYEOV, CDC25B, NIPAL4, RPS3P2, CEBPB, CLDN14, NAP1L4P1, CSGALNACT2, SLC35F2, ARL14EPL, DNMT3B,
TGFBR1, RND3, MCTP1, PALM2AKAP2, ICAM5, RP11-193H5.2, IL13RA2, HIVEP1, COLEC10, ANGPTL2, DKK1, CRLF1, RP5-1049G16.4, CTD-2010I16.1, NCOA3, RPSAP52, ANKRD50, RP11-170N16.2, LHX1, SLPI, LVRN, AC171558.3, OR4Q1P, MAGEC3, RPL18AP3,
HBEGF, HAUS6P2, PLPP4, MMP3, CDCP1, SAMD4A, MAGEB1, TGIF1, RP11-697E23.1, RP11-294C11.7, SPANXC, RP11-496I2.5, NAA11, OR11J2P, CEP295NL, FOXC2, RP11-294C11.8, LPXN, SPANXB1, CTD-2083E4.5, RAB3B, SNX19P2, ATG12, NFE2L3, NLRP10,
RP11-95M15.2, LONRF2P1, CTD-2287O16.3, CPA4, SPRY4, TARDBPP1, LA16C-60H5.7, RP11-294C11.1, RP11-78F17.3, RP11-618P13.1, SPANXD, ULBP2, TNFSF9, CSN1S1, PTPRR, CTAG2, RPS20P15, AC171558.2, MMP1, MAPK6P3, ITPRIP, OR4H6P, KRT34, NR1D1, DKK3,
MAPK6, CYP4A22, FOXL1, EPHA2, PRNP, ABHD17C, GOLGA2P11, DDX43P1, LINC00431, MAGEB2, NRIP1, COL7A1, OR11J5P, RP11-294C11.3, AL589743.1, SLC4A7, CASP4, ST13P12, RARG, TSC22D2, RP11-290L1.4, AC133644.3, C19orf33, MPP3, SGCZ,
PUSL1, PSG3, RNF103-CHMP3, UNC5D, THEMIS2, EIF3FP1, POTEM, BAIAP2, RNASEH1P1, BCL2A1, TMCC3, VWC2L, DOK5, SMIM3, CENPIP1, SERPINB7, SUMO4, EFNB2, AC005336.4, RMND5A, TIMP2, NF1P6, CEACAMP10, SERTAD2, OR51J1,
NGF, MICAL2, CCDC144NL, SETP6, AJAP1, OR11H3P, CSN3, EPG5, C11orf87, SIPA1L2, TRIML2, CBLIF, GJC1, RP11-341G5.2, CYP4F11, ALX1, RPLP0, AMTN, OSBPL8, WSCD1, MID1, FKBP15, PSG6, SH3TC2, PSG7,
SLC17A9, C15orf62, PTPRE, SOX4, AC091813.2, DYRK2, RP11-294C11.11, AC139712.2, RP11-299H22.4, KLHL21, STATH, GDNF, CCT5P1, OR51A10P, RPS19P6, OR4F15, CTB-75G16.1, RASSF8, KLF7P1, IRF7, CNTNAP1, TAF4B, EEF1A1P29, CHST11, AC171558.1,
PRPF19P1, TP53TG5, POU5F1P5, MYO1G, IL12A, NLRP3P1, RPL37, MMP13, PMEPA1, SPANXA1, SPANXA2, RP11-551G24.2, ZNF217, FGF2, AC073109.2, CD55, TBC1D2, PSMA2P2, SLC6A15, BMS1P10, RARA, OSBPL10, H1-6, RP11-299H22.3, OR51K1P,
UBTD2, BASP1, BMAL1, OR51B2, ZNF296, EDEM1, ABHD5, OR52D1, GABRQ, SLC6A6, SMG1P6, FTH1P15, TMEM59L, VASN, KLF12, CDH13, NFKBIZ, CSF2, IRS2, P2RY1, TRIML1, ZBTB43, HNRNPA3P9, IL1RAP, TENT4A,
S1PR3, RP11-294C11.9, AC092881.1, PPP1R18, LAMB3, RP11-397P13.6, GNPDA1, IQCJ-SCHIP1, RESF1, SPATA31C2, PYDC2, XAGE1B, NBPF9, MAFG, RPS2, ADAM20P3, ETS1, JARID2, ZNF299P, BICD1, HMGA1P1, ACSL5, KCNQ3, PHF2P2, GCNT1P3,
BAGE2, CH17-260O16.1, UBE2S, TSPYL6, IL20, RP11-345K9.3, DUSP5, TRIM22, ZNF281, MET, RNF175, HS3ST3A1, IER5, OTUD3, HRH1, TRIO, PDE7B, RUNX2, CLCF1, OR4F14P, KITLG, ODAD2, CDK5R1, FBXO32, FTSJ1
